Transcription factor: Tfap2d (transcription factor AP-2, delta)
Species: Mus musculus
Database: TFLink, small- and large-scale evidence

Targets (2):
Bhlhe23, Pou4f3
